Structure: whole organism (part 19 of 26)
Species: Danio rerio
Database: Alliance of Genome Resources curated wild-type expression
Description: Anatomical structure that is an individual member of Danio rerio.
Identifier: ZFA:0001094
Synonyms: multi-cellular organism
Parent terms: is a anatomical structure
Child terms with annotated genes: male organism (1486); female organism (1711); compound organ (8916); embryonic structure (3546); organism subdivision (6641); anatomical system (9646); portion of organism substance (351); cell (3033)
Aspect: zebrafish anatomy
Further genes annotated only to more specific terms: 4514

Genes expressed here, continued:
- si:ch211-211k8.4: (Blastula:Oblong, RT-PCR) PMID:32574800; (Blastula:1k-cell, RT-PCR) PMID:32574800; 6 more
- pdha1a: (Gastrula:75%-epiboly, mass spec) PMID:16412219; (Larval:Days 7-13, RT-PCR) PMID:21343420
- pum3: (Gastrula:Bud, RNA in situ) PMID:19319195; (Larval:Day 5, RT-PCR) PMID:19319195; 6 more
- kdelr2a: (Larval:Day 5, RT-PCR) PMID:37718532
- mmp15a: (Cleavage:2-cell, RT-PCR) PMID:22684036; (Blastula:Oblong, RT-PCR) PMID:22684036; 40 more
- ercc6l: (Blastula:Dome, RNA in situ); (Blastula:128-cell, RNA in situ); 32 more
- desi2 (desumoylating isopeptidase 2): (Blastula:Dome, RNA in situ) PMID:18538138; (Gastrula:Shield, RNA in situ) PMID:18538138; 2 more
- hsp70.2: (Pharyngula:Prim-5, RNA-seq) PMID:39760245
- adamts8a: (Pharyngula:High-pec, RT-PCR) PMID:25879701; (Segmentation:26+ somites, RT-PCR) PMID:25879701; 37 more
- nme6: (Hatching:Pec-fin, RNA in situ); (Blastula:Sphere, RT-PCR) PMID:21394481; 39 more
- irak4: (Gastrula:50%-epiboly, RNA in situ); (Larval:Day 5, RT-PCR) PMID:15829296; 74 more
- desmb: (Larval:Day 4, RT-PCR) PMID:33820917; (Larval:Day 4, RT-PCR) PMID:23440276; 1 more
- timp2a: (Cleavage:16-cell, RT-PCR) PMID:12736828; (Blastula:128-cell, RNA in situ) PMID:12736828; 67 more
- otofa (otoferlin a): (Larval:Day 5, RT-PCR) PMID:33979209; (Larval:Day 5, RT-PCR) PMID:25582200; 7 more
- ddit3: (Larval:Days 14-20, RT-PCR) PMID:26572131; (Larval:Day 5, western) PMID:33514607; 32 more
- vkorc1: (Gastrula:Shield, RT-PCR) PMID:25792234; (Larval:Protruding-mouth, RT-PCR) PMID:25792234; 38 more
- si:ch211-51c14.1 (si:ch211-51c14.1): (Larval:Protruding-mouth, RT-PCR) PMID:35616009; (Pharyngula:Prim-5, RT-PCR) PMID:35616009; 1 more
- glrx2: (Gastrula:Shield, RNA in situ); (Segmentation:10-13 somites, RNA in situ); 36 more
- mtx1b: (Pharyngula:Prim-25, RNA in situ); (Hatching:Long-pec, RNA in situ); 2 more
- cry-dash: (Gastrula:Shield, immunohistochemistry) PMID:30318355; (Pharyngula:Prim-5, immunohistochemistry) PMID:30318355; 30 more
- fmr1: (Gastrula:Germ-ring, immunohistochemistry) PMID:15818485; (Blastula:256-cell, RT-PCR) PMID:22137762; 3 more
- nol4lb: (Gastrula:Shield, RT-PCR) PMID:26934290; (Cleavage:2-cell, RT-PCR) PMID:26934290; 8 more
- arhgap12b: (Gastrula:50%-epiboly, RNA in situ); (Gastrula:75%-epiboly, RNA in situ); 4 more
- asic2: (Adult, RT-PCR) PMID:23943873
- phgdh (phosphoglycerate dehydrogenase): (Blastula:30%-epiboly, RT-PCR) PMID:17703193; (Cleavage:16-cell, RT-PCR) PMID:17703193
- tm9sf1: (Hatching:Long-pec, RT-PCR) PMID:20820770; (Segmentation:10-13 somites, RT-PCR) PMID:20820770; 32 more
- myo1cb: (Hatching:Long-pec, western) PMID:23715127
- rxrgb: (Segmentation:14-19 somites, RT-PCR) PMID:17195188; (Segmentation:20-25 somites, RT-PCR) PMID:17195188
- slc32a1: (Larval:Day 6, RT-PCR) PMID:28692648; (Larval:Day 5, RT-PCR) PMID:32446740; 1 more
- nlk1: (Gastrula:Bud, RNA in situ) PMID:15151990; (Gastrula:Shield, RNA in situ) PMID:15151990
- sc:d169: (Gastrula:Shield, RNA in situ); (Gastrula:50%-epiboly, RNA in situ); 32 more
- si:dkey-34o23.3: (Cleavage:32-cell, RNA in situ); (Blastula:Sphere, RNA in situ); 32 more
- im:7160289: (Gastrula:Shield, RNA in situ); (Blastula:256-cell, RNA in situ); 32 more
- slc2a10: (Pharyngula:Prim-25, RT-PCR) PMID:19458281; (Pharyngula:Prim-25, RT-PCR) PMID:21553381; 44 more
- gbp: (Gastrula:90%-epiboly, RNA in situ); (Hatching:Long-pec, RNA in situ); 32 more
- casp7: (Blastula:1k-cell, RT-PCR) PMID:29791492; (Cleavage:2-cell, RT-PCR) PMID:29791492; 21 more
- rab12: (Blastula:1k-cell, RNA in situ); (Cleavage:4-cell, RNA in situ); 33 more
- cldn5a: (Larval:Day 4, RT-PCR) PMID:29651289; (Larval:Protruding-mouth, RNA-seq) PMID:33105605; 3 more
- sod3a: (Adult, mass spec) PMID:33476796; (Larval:Day 6, RT-PCR) PMID:33476796; 8 more
- mt-nd2 (NADH dehydrogenase 2, mitochondrial): (Larval:Day 5, RT-PCR) PMID:38508476; (Pharyngula:Prim-5, expression assay) PMID:29486245
- jdp2b: (Blastula:256-cell, RNA in situ); (Gastrula:75%-epiboly, RNA in situ); 33 more
- scp2b: (Gastrula:Germ-ring, RNA in situ); (Blastula:30%-epiboly, RNA in situ); 32 more
- bloc1s1: (Zygote:1-cell, RNA in situ); (Larval:Day 4, RT-PCR) PMID:29339408; 45 more
- im:7159197: (Gastrula:75%-epiboly, RNA in situ); (Blastula:Sphere, RNA in situ); 32 more
- sft2d2b: (Blastula:512-cell, RNA in situ); (Gastrula:90%-epiboly, RNA in situ); 32 more
- fabp7a: (Hatching:Long-pec, RT-PCR) PMID:23714367; (Adult, RT-PCR) PMID:35616930; 2 more
- snx13: (Cleavage:16-cell, RNA in situ); (Gastrula:Germ-ring, RNA in situ); 32 more
- capn2b: (Cleavage:64-cell, RT-PCR) PMID:18265014; (Segmentation:20-25 somites, RT-PCR) PMID:18265014; 10 more
- pomgnt2 (protein O-linked mannose N-acetylglucosaminyltransferase 2 (beta 1,4-)): (Zygote:1-cell, RT-PCR) PMID:41533692; (Pharyngula:Prim-5, RT-PCR) PMID:41533692; 6 more
- trim69: (Blastula:Sphere, RT-PCR) PMID:27031046; (Segmentation:20-25 somites, RNA in situ) PMID:27031046; 57 more
- cnn1a: (Larval:Days 7-13, RT-PCR) PMID:35981053
- itgb1b.2: (Larval:Day 4, RT-PCR) PMID:16787535; (Blastula:Oblong, RNA in situ); 41 more
- ndufs4: (Segmentation:20-25 somites, RNA in situ); (Blastula:30%-epiboly, RNA in situ); 45 more
- clptm1l: (Blastula:256-cell, RNA in situ); (Segmentation:10-13 somites, RNA in situ); 32 more
- got1: (Hatching:Pec-fin, RNA-seq) PMID:35457018; (Adult, RT-PCR) PMID:16882884
- foxb1a: (Blastula:Sphere, RNA in situ) PMID:23922899; (Blastula:30%-epiboly, RNA in situ) PMID:23922899; 2 more
- cyp17a1: (Cleavage:16-cell, RNA in situ); (Blastula:512-cell, RNA in situ); 33 more
- fgf12b: (Segmentation:26+ somites, RNA in situ) PMID:36841347; (Pharyngula:Prim-5, RNA in situ) PMID:36841347; 2 more
- evplb: (Hatching:Long-pec, RT-PCR) PMID:31683705
- krt8: (Adult, RT-PCR) PMID:23943873
- adamts16 (ADAM metallopeptidase with thrombospondin type 1 motif, 16): (Gastrula:50%-epiboly, RT-PCR) PMID:25879701; (Segmentation:5-9 somites, RT-PCR) PMID:25879701; 38 more
- adtrp1: (Larval:Day 5, RT-PCR) PMID:30571485; (Pharyngula:Prim-5, RT-PCR) PMID:30571485; 3 more
- irx5a: (Larval:Day 5, RT-PCR) PMID:40128660
- hmx4: (Zygote:1-cell, RNA in situ) PMID:21539831; (Zygote:1-cell, RT-PCR) PMID:21539831; 4 more
- serpina1 (serpin peptidase inhibitor, clade A (alpha-1 antiproteinase, antitrypsin), member 1): (Larval:Days 7-13, RT-PCR) PMID:30718751
- mymk (myomaker, myoblast fusion factor): (Pharyngula:Prim-5, RT-PCR) PMID:29078404; (Segmentation:10-13 somites, RT-PCR) PMID:29078404; 8 more
- sult2st1: (Segmentation:5-9 somites, RT-PCR) PMID:17045951; (Hatching:Long-pec, RT-PCR) PMID:17045951; 19 more
- mt-atp6: (Larval:Day 6, RT-PCR) PMID:36408801; (Pharyngula:Prim-5, expression assay) PMID:29486245; 2 more
- tgm1l1: (Adult, RT-PCR) PMID:21809079; (Larval:Days 7-13, RT-PCR) PMID:21809079; 1 more
- bmpr1bb: (Larval:Protruding-mouth, RT-PCR) PMID:30867839
- mif: (Blastula:Oblong, RT-PCR) PMID:18068224; (Segmentation:5-9 somites, RT-PCR) PMID:18068224; 30 more
- cnot9: (Blastula:512-cell, RNA in situ); (Segmentation:1-4 somites, RNA in situ); 32 more
- aldocb: (Larval:Day 4, mass spec) PMID:18212345; (Larval:Protruding-mouth, mass spec) PMID:18212345; 1 more
- bckdha: (Gastrula:Shield, RNA in situ); (Segmentation:26+ somites, RNA in situ); 32 more
- cd74a: (Hatching:Long-pec, RT-PCR) PMID:22210003; (Segmentation:10-13 somites, RT-PCR) PMID:22210003; 15 more
- sema3aa: (Gastrula:Bud, RT-PCR) PMID:26420840; (Pharyngula:Prim-5, RT-PCR) PMID:26420840
- im:7159639: (Segmentation:14-19 somites, RNA in situ); (Cleavage:8-cell, RNA in situ); 32 more
- sf1: (Cleavage:8-cell, RNA in situ); (Gastrula:75%-epiboly, RNA in situ); 35 more
- cc2d2a: (Hatching:Long-pec, RT-PCR) PMID:18950740; (Hatching:Long-pec, western) PMID:21816947; 1 more
- cxcl8b.1: (Larval:Days 7-13, RT-PCR) PMID:36065184; (Larval:Protruding-mouth, RNA in situ) PMID:28747644; 6 more
- txndc5: (Blastula:128-cell, RNA in situ); (Blastula:Oblong, RNA in situ); 32 more
- perp: (Cleavage:2-cell, RT-PCR) PMID:15529176; (Gastrula:75%-epiboly, RT-PCR) PMID:15529176; 4 more
- evx1: (Segmentation:10-13 somites, RNA in situ) PMID:11091087
- fga: (Segmentation:26+ somites, RT-PCR) PMID:22116349; (Pharyngula:High-pec, RT-PCR) PMID:22116349; 17 more
- cdc26: (Cleavage:8-cell, RT-PCR) PMID:17141209; (Pharyngula:Prim-5, RNA in situ) PMID:17141209
- fcho1 (FCH and mu domain containing endocytic adaptor 1): (Blastula:Dome, RT-PCR) PMID:22484487; (Blastula:1k-cell, RT-PCR) PMID:22484487; 26 more
- ilk: (Larval:Protruding-mouth, western) PMID:17646580; (Larval:Protruding-mouth, western) PMID:21670146; 1 more
- nr6a1a: (Gastrula:90%-epiboly, RNA in situ); (Gastrula:75%-epiboly, RNA in situ) PMID:41733738; 11 more
- zdhhc20b: (Blastula:Dome, RT-PCR) PMID:27235108; (Blastula:256-cell, RT-PCR) PMID:27235108; 18 more
- hspa5: (Larval:Days 14-20, RT-PCR) PMID:26572131; (Larval:Day 5, RNA in situ) PMID:24135483; 38 more
- vgll4b: (Larval:Day 5, RT-PCR) PMID:29454044; (Segmentation:1-4 somites, RT-PCR) PMID:29454044; 39 more
- lamb1b: (Segmentation:14-19 somites, RNA in situ) PMID:21246659
- mdm4: (Cleavage:2-cell, RNA in situ); (Hatching:Long-pec, RNA in situ); 34 more
- mir7149: (Blastula:Sphere, northern) PMID:22408181; (Pharyngula:Prim-5, northern) PMID:22408181; 2 more
- kiss1ra: (Pharyngula:High-pec, RT-PCR) PMID:22499582; (Larval:Protruding-mouth, RT-PCR) PMID:22499582; 10 more
- cps1: (Pharyngula:Prim-5, RT-PCR) PMID:23576614; (Pharyngula:Prim-5, RT-PCR) PMID:24465614; 12 more
- mir7148: (Blastula:Sphere, northern) PMID:22408181; (Blastula:256-cell, northern) PMID:22408181; 2 more
- supt5h: (Segmentation:20-25 somites, RNA in situ); (Blastula:1k-cell, RNA in situ); 40 more
- plk2b: (Zygote:1-cell, RNA in situ) PMID:20625580
- rpl36a: (Pharyngula:Prim-5, RNA in situ) PMID:23697888
- nr5a5: (Larval:Day 4, RT-PCR) PMID:15725073; (Larval:Day 5, RT-PCR) PMID:15725073; 1 more
- ccdc174: (Hatching:Long-pec, RNA in situ); (Blastula:128-cell, RNA in situ); 32 more
- cdk7: (Cleavage:8-cell, RNA in situ); (Cleavage:64-cell, RNA in situ); 36 more
- ift46 (intraflagellar transport 46 homolog (Chlamydomonas)): (Blastula:1k-cell, RT-PCR) PMID:25722189; (Cleavage:8-cell, RT-PCR) PMID:25722189; 54 more
- cbln14: (Pharyngula:Prim-25, RT-PCR) PMID:21683091; (Pharyngula:High-pec, RT-PCR) PMID:21683091; 1 more
- serpini1: (Pharyngula:Prim-25, RT-PCR) PMID:33168193
- bcl2a: (Blastula:Sphere, RT-PCR) PMID:25833742; (Pharyngula:Prim-15, RT-PCR) PMID:35243238; 37 more
- pigb: (Segmentation:20-25 somites, RNA in situ); (Segmentation:5-9 somites, RNA in situ); 32 more
- gal3st1a: (Blastula:512-cell, RNA in situ); (Segmentation:26+ somites, RNA in situ); 32 more
- arhgap42a (Rho GTPase activating protein 42a): (Gastrula:Shield, RNA in situ); (Hatching:Pec-fin, RNA in situ); 32 more
- iscub (iron-sulfur cluster assembly enzyme b): (Gastrula:90%-epiboly, RNA in situ); (Cleavage:16-cell, RNA in situ); 32 more
- ihhb: (Segmentation:10-13 somites, RT-PCR) PMID:17318658; (Pharyngula:Prim-15, RT-PCR) PMID:17318658; 2 more
- bccip: (Blastula:256-cell, RNA in situ); (Zygote:1-cell, RNA in situ); 32 more
- pigu: (Cleavage:4-cell, RNA in situ) PMID:20392743; (Cleavage:8-cell, RNA in situ) PMID:20392743; 7 more
- rcor1: (Gastrula:Shield, RNA in situ) PMID:31301200; (Segmentation:5-9 somites, RNA in situ) PMID:31301200; 1 more
- arnt2: (Adult, RT-PCR) PMID:12151636; (Larval:Protruding-mouth, RT-PCR) PMID:16306231; 22 more
- nsfa: (Blastula:Sphere, RT-PCR) PMID:31301200; (Cleavage:64-cell, RT-PCR) PMID:16581508
- tgfbr1b: (Larval:Protruding-mouth, RT-PCR) PMID:30867839; (Hatching:Long-pec, RT-PCR) PMID:31711643
- actn3b: (Segmentation:26+ somites, RT-PCR) PMID:22253474; (Cleavage:64-cell, RT-PCR) PMID:19842183; 27 more
- mir30d: (Segmentation:14-19 somites, RNA in situ) PMID:23755189; (Pharyngula:Prim-5, expression assay) PMID:23975936; 2 more
- tbx16l (T-box transcription factor 16, like): (Pharyngula:Prim-5, RT-PCR) PMID:16999953; (Gastrula:50%-epiboly, RT-PCR) PMID:20044811; 5 more
- cox10: (Pharyngula:Prim-15, RNA in situ); (Blastula:1k-cell, RNA in situ); 32 more
- mc4r: (Pharyngula:Prim-15, RT-PCR) PMID:22245570; (Pharyngula:Prim-15, RT-PCR) PMID:23869017; 25 more
- atm: (Cleavage:64-cell, RT-PCR) PMID:30791195; (Larval:Protruding-mouth, RT-PCR) PMID:37149988; 4 more
- col6a2 (collagen, type VI, alpha 2): (Pharyngula:Prim-25, RT-PCR) PMID:26362255; (Hatching:Pec-fin, RT-PCR) PMID:26362255; 17 more
- mespbb (mesoderm posterior bb): (Cleavage:8-cell, RT-PCR) PMID:22562204; (Blastula:256-cell, RT-PCR) PMID:22562204; 28 more
- sphk1: (Segmentation:5-9 somites, RT-PCR) PMID:23229546; (Gastrula:75%-epiboly, RT-PCR) PMID:23229546; 46 more
- tmem240b: (Larval:Day 5, RNA-seq) PMID:40649845
- abcc5: (Blastula:30%-epiboly, RT-PCR) PMID:20869459; (Hatching:Long-pec, RT-PCR) PMID:20869459; 39 more
- parlb: (Larval:Days 7-13, RT-PCR) PMID:22506991; (Pharyngula:Prim-5, RT-PCR) PMID:22506991; 11 more
- zfpm1: (Cleavage:2-cell, RNA in situ) PMID:22960038; (Blastula:1k-cell, RNA in situ) PMID:22960038
- zgc:92744: (Segmentation:20-25 somites, RNA in situ); (Pharyngula:Prim-25, RNA in situ); 3 more
- tulp1a (TUB like protein 1a): (Gastrula:Shield, RNA in situ) PMID:36396940; (Zygote:1-cell, RNA in situ) PMID:36396940
- zbtb1: (Zygote:1-cell, RNA in situ); (Segmentation:5-9 somites, RNA in situ); 32 more
- camk2a: (Segmentation:14-19 somites, RNA in situ) PMID:17103413; (Segmentation:1-4 somites, RNA in situ) PMID:17103413; 4 more
- pmchl: (Larval:Day 4, RT-PCR) PMID:20980662
- vsig8b: (Gastrula:50%-epiboly, RNA in situ); (Gastrula:Germ-ring, RNA in situ); 32 more
- sfrp2l (secreted frizzled-related protein 2 like): (Blastula:30%-epiboly, RT-PCR) PMID:21911385; (Gastrula:Shield, RT-PCR) PMID:21911385; 2 more
- st6galnac5b: (Gastrula:Germ-ring, RNA in situ); (Segmentation:5-9 somites, RNA in situ); 13 more
- zgc:77056 (zgc:77056): (Zygote:1-cell, RNA in situ); (Gastrula:90%-epiboly, RNA in situ); 32 more
- dhdh.2: (Blastula:256-cell, RNA in situ); (Segmentation:5-9 somites, RNA in situ); 32 more
- pon2: (Segmentation:10-13 somites, RNA in situ); (Blastula:Dome, RNA in situ); 32 more
- mir223: (Larval:Days 7-13, RT-PCR) PMID:25869932; (Larval:Days 21-29, RT-PCR) PMID:25869932; 19 more
- tmem107: (Pharyngula:Prim-5, RNA in situ); (Blastula:30%-epiboly, RNA in situ); 32 more
- tcf7l2: (Blastula:30%-epiboly, RT-PCR) PMID:12204269; (Segmentation:20-25 somites, RT-PCR) PMID:12204269; 45 more
- slc2a9l2: (Blastula:High, RT-PCR) PMID:19458281; (Larval:Day 5, RT-PCR) PMID:19458281; 27 more
- cxcl14: (Hatching:Long-pec, RT-PCR) PMID:18778789; (Hatching:Long-pec, RT-PCR) PMID:18482437; 63 more
- itga10: (Blastula:128-cell, RT-PCR) PMID:32574800; (Blastula:Sphere, RT-PCR) PMID:32574800; 6 more
- sgf29: (Blastula:High, RNA in situ); (Gastrula:Bud, RNA in situ); 32 more
- cdk20: (Pharyngula:High-pec, RNA in situ); (Blastula:1k-cell, RNA in situ); 32 more
- becn1: (Blastula:Sphere, RT-PCR) PMID:24441423; (Blastula:Sphere, RT-PCR) PMID:25833742; 30 more
- eif3ha: (Larval:Day 4, mass spec) PMID:18212345; (Larval:Day 4, RT-PCR) PMID:20503360; 11 more
- wnt10b: (Segmentation:5-9 somites, RT-PCR) PMID:16894598; (Blastula:1k-cell, RT-PCR) PMID:21911385; 16 more
- opn1mw1: (Larval:Day 4, RT-PCR) PMID:32169084; (Larval:Day 4, RT-PCR) PMID:29449560; 5 more
- mt-ts1 (tRNA serine 1 (TGA), mitochondrial): (Pharyngula:Prim-5, expression assay) PMID:29486245
- aldh2.1: (Hatching:Pec-fin, RT-PCR) PMID:17312945; (Blastula:Sphere, RT-PCR) PMID:17312945; 28 more
- ldhbb: (Larval:Protruding-mouth, RT-PCR) PMID:16631158
- prmt8b: (Larval:Protruding-mouth, RT-PCR) PMID:23554853; (Cleavage:4-cell, RNA in situ) PMID:23554853; 57 more
- glra1: (Segmentation:1-4 somites, RT-PCR) PMID:30323738; (Juvenile:Days 45-89, RT-PCR) PMID:15928085; 87 more
- odad3: (Gastrula:90%-epiboly, RT-PCR) PMID:24067530; (Gastrula:Shield, RT-PCR) PMID:24067530; 2 more
- sst6.1: (Larval:Days 7-13, RT-PCR) PMID:28132765
- phospho1: (Larval:Days 7-13, RT-PCR) PMID:23236130; (Larval:Days 7-13, RT-PCR) PMID:24906371
- mir217-1 (dre-mir-217): (Larval:Protruding-mouth, northern) PMID:15919954; (Larval:Day 5, northern) PMID:15919954; 1 more
- slc4a1a: (Hatching:Long-pec, RT-PCR) PMID:40015014; (Pharyngula:Prim-5, RT-PCR) PMID:37563131; 1 more
- sptlc1: (Pharyngula:High-pec, RNA in situ); (Blastula:30%-epiboly, RNA in situ); 32 more
- tal1: (Segmentation:5-9 somites, RT-PCR) PMID:35589132; (Segmentation:5-9 somites, RT-PCR) PMID:23032194; 62 more
- il1rapl1b: (Hatching:Long-pec, RT-PCR) PMID:18657618; (Larval:Days 7-13, RT-PCR) PMID:18657618; 6 more
- kcnv2b: (Larval:Day 6, RT-PCR) PMID:35269606
- tmem120b (transmembrane protein 120B): (Blastula:512-cell, RNA in situ); (Segmentation:5-9 somites, RNA in situ); 33 more
- disc1 (DISC1 scaffold protein): (Segmentation:20-25 somites, RT-PCR) PMID:21859895; (Pharyngula:Prim-5, RT-PCR) PMID:21859895; 28 more
- sb:cb170: (Blastula:1k-cell, RT-PCR) PMID:18535746; (Pharyngula:High-pec, RNA in situ); 8 more
- reep6: (Cleavage:64-cell, RNA in situ); (Blastula:Sphere, RNA in situ); 32 more
- pimr193: (Blastula:1k-cell, RNA in situ); (Segmentation:1-4 somites, RNA in situ); 32 more
- fsd1l: (Hatching:Long-pec, RNA-seq) PMID:35377459
- tfpia: (Pharyngula:Prim-5, RT-PCR) PMID:28877957; (Hatching:Long-pec, RT-PCR) PMID:28877957
- ptprz1b: (Larval:Day 5, RT-PCR) PMID:34767486; (Larval:Day 4, RT-PCR) PMID:34767486; 4 more
- cpsf1: (Hatching:Pec-fin, RT-PCR) PMID:21330472; (Blastula:Oblong, RT-PCR) PMID:21330472; 38 more
- mbip: (Segmentation:1-4 somites, RNA in situ); (Gastrula:Germ-ring, RNA in situ); 7 more
- snw1: (Gastrula:75%-epiboly, RNA in situ) PMID:21358802; (Segmentation:1-4 somites, RNA in situ) PMID:21358802; 2 more
- noc2l: (Hatching:Long-pec, RT-PCR) PMID:26961822
- psmb2: (Pharyngula:Prim-5, RNA in situ); (Gastrula:90%-epiboly, RNA in situ); 32 more
- ncoa3 (nuclear receptor coactivator 3): (Pharyngula:High-pec, RT-PCR) PMID:30448381; (Pharyngula:Prim-15, RT-PCR) PMID:30448381; 38 more
- pimr134: (Hatching:Long-pec, RNA-seq) PMID:35377459
- zfyve1: (Blastula:Sphere, RT-PCR) PMID:27235108
- cpa6: (Pharyngula:Prim-25, RT-PCR) PMID:20885977; (Pharyngula:Prim-5, RT-PCR) PMID:20885977; 14 more
- tp53bp2b: (Pharyngula:Prim-5, RT-PCR) PMID:24362258; (Blastula:30%-epiboly, RT-PCR) PMID:24362258; 41 more
- hif1al2: (Segmentation:26+ somites, RT-PCR) PMID:24613281; (Pharyngula:Prim-15, RT-PCR) PMID:24613281; 12 more
- spg11: (Hatching:Long-pec, RT-PCR) PMID:20390432; (Hatching:Long-pec, RT-PCR) PMID:22801083; 46 more
- ccr2 (C-C motif chemokine receptor 2): (Larval:Day 4, RT-PCR) PMID:36389136
- opa1: (Hatching:Pec-fin, RT-PCR) PMID:23516612; (Segmentation:26+ somites, RNA in situ); 48 more
- apoa4a: (Larval:Days 7-13, RT-PCR) PMID:28132765; (Hatching:Long-pec, RT-PCR) PMID:38699158
- cpped1: (Blastula:512-cell, RNA in situ); (Segmentation:5-9 somites, RNA in situ); 32 more
- g6fl: (Larval:Protruding-mouth, western) PMID:23285115
- ldb1a: (Larval:Protruding-mouth, RT-PCR) PMID:21468032; (Hatching:Pec-fin, RNA in situ); 45 more
- abcb5: (Pharyngula:Prim-15, RT-PCR) PMID:30872660
- otomp: (Larval:Day 5, RT-PCR) PMID:18000829; (Segmentation:20-25 somites, RT-PCR) PMID:18000829; 9 more
- fgf3: (Larval:Day 5, RT-PCR) PMID:37009414; (Larval:Day 5, RT-PCR) PMID:36444384; 11 more
- got2a: (Hatching:Pec-fin, RNA-seq) PMID:35457018
- soul4: (Hatching:Pec-fin, RT-PCR) PMID:21440679; (Gastrula:50%-epiboly, RT-PCR) PMID:21440679; 31 more
- per3: (Zygote:1-cell, RNA in situ) PMID:10894777; (Gastrula:75%-epiboly, RT-PCR) PMID:10894777; 25 more
- zfhx4: (Larval:Protruding-mouth, mass spec) PMID:39702590
- myo7bb: (Larval:Day 6, RT-PCR) PMID:37575969
- npvf: (Pharyngula:Prim-15, RT-PCR) PMID:20226824; (Larval:Days 14-20, RT-PCR) PMID:20226824; 18 more
- ptp4a3b: (Gastrula:Shield, RNA-seq) PMID:34931244; (Gastrula:Bud, RNA-seq) PMID:34931244
- neurod4 (neuronal differentiation 4): (Hatching:Long-pec, RT-PCR) PMID:27754889
- slc71a1-1: (Segmentation:14-19 somites, RNA in situ) PMID:36124551; (Gastrula:50%-epiboly, RNA in situ) PMID:36124551; 2 more
- nitr1i: (Cleavage:2-cell, RNA in situ); (Gastrula:Bud, RNA in situ); 32 more
- map3k7: (Zygote:1-cell, RNA in situ); (Blastula:High, RNA in situ); 32 more
- dhrs9: (Gastrula:Shield, RNA in situ) PMID:15967793; (Pharyngula:Prim-5, RNA in situ) PMID:15967793; 3 more
- tada1: (Segmentation:14-19 somites, RNA in situ); (Pharyngula:High-pec, RNA in situ); 32 more
- enpp1: (Larval:Day 5, RT-PCR) PMID:26963759; (Larval:Day 4, RT-PCR) PMID:30030150; 3 more
- lactb: (Cleavage:64-cell, RNA in situ); (Blastula:128-cell, RNA in situ); 32 more
- lrif1: (Hatching:Long-pec, RT-PCR) PMID:35739109; (Larval:Day 5, RT-PCR) PMID:35739109; 6 more
- ago3b: (Pharyngula:Prim-5, RT-PCR) PMID:21556854; (Segmentation:1-4 somites, RT-PCR) PMID:21556854; 69 more
- zgc:77650: (Gastrula:Germ-ring, RNA in situ); (Pharyngula:High-pec, RNA in situ); 11 more
- cdx4: (Gastrula:Shield, RT-PCR) PMID:29531269; (Gastrula:Shield, RT-PCR) PMID:18046332; 7 more
- avd: (Pharyngula:Prim-15, RT-PCR) PMID:24204770; (Blastula:Oblong, RT-PCR) PMID:24204770; 37 more
- tyr: (Adult, RT-PCR) PMID:23639161; (Larval:Day 4, RT-PCR) PMID:32562448; 15 more
- ube2h: (Segmentation:14-19 somites, RNA in situ); (Blastula:1k-cell, RNA in situ); 32 more
- zgc:113279: (Blastula:1k-cell, RNA in situ); (Hatching:Long-pec, RNA in situ); 32 more
- uts2b: (Larval:Day 6, RT-PCR) PMID:25154920; (Larval:Day 5, RT-PCR) PMID:25154920; 12 more
- impdh1a: (Larval:Days 7-13, RT-PCR) PMID:34048735
- f9b: (Larval:Days 7-13, RT-PCR) PMID:33974340; (Adult, RT-PCR) PMID:33974340; 2 more
- acvr1bb: (Hatching:Long-pec, RNA in situ); (Blastula:Oblong, RNA in situ); 70 more
- lgi1b: (Hatching:Long-pec, RT-PCR) PMID:22053218; (Larval:Day 4, RT-PCR) PMID:22053218; 8 more
- nr1d4a: (Gastrula:90%-epiboly, RNA in situ); (Gastrula:Bud, RNA in situ); 13 more
- tmem18: (Segmentation:10-13 somites, RNA in situ); (Blastula:30%-epiboly, RNA in situ); 41 more
- zgc:162472: (Blastula:Dome, RNA in situ); (Segmentation:10-13 somites, RNA in situ); 32 more
- blf (bloody fingers): (Segmentation:20-25 somites, northern) PMID:15890328; (Segmentation:5-9 somites, northern) PMID:15890328; 15 more
- tfb2m: (Adult, western) PMID:30137487
- hsp90ab1: (Segmentation:1-4 somites, RNA in situ); (Hatching:Pec-fin, RNA in situ); 33 more
- pck1: (Larval:Protruding-mouth, western) PMID:25999794; (Pharyngula:Prim-5, RT-PCR) PMID:38803914; 17 more
- cd248b: (Gastrula:Shield, RT-PCR) PMID:36119065; (Gastrula:50%-epiboly, RT-PCR) PMID:31451113; 34 more
- acp5a: (Larval:Days 7-13, RT-PCR) PMID:32044718; (Blastula:Dome, RT-PCR) PMID:17703193; 4 more
- arf1: (Larval:Day 5, RT-PCR) PMID:37718532
- rexo1: (Blastula:High, RT-PCR) PMID:35222539; (Hatching:Long-pec, RT-PCR) PMID:35222539; 1 more
- txnipa: (Pharyngula:Prim-5, RT-PCR) PMID:32969791
- myog: (Hatching:Long-pec, RT-PCR) PMID:30516436; (Hatching:Long-pec, RT-PCR) PMID:32686823; 14 more
- zgc:153921: (Adult, RT-PCR) PMID:16631158
- lamc1: (Gastrula:Bud, RNA in situ) PMID:12070089; (Blastula:1k-cell, RNA in situ) PMID:12070089; 1 more
- ctsla: (Blastula:256-cell, RT-PCR) PMID:17027199; (Cleavage:32-cell, RT-PCR) PMID:17027199; 24 more
- ints14: (Blastula:Sphere, RT-PCR) PMID:38292235; (Larval:Day 4, RT-PCR) PMID:38292235; 9 more
- st8sia2: (Larval:Day 5, RT-PCR) PMID:17462622; (Segmentation:14-19 somites, RT-PCR) PMID:17462622; 37 more
- zgc:113886: (Blastula:128-cell, RT-PCR) PMID:17490614; (Blastula:Sphere, RT-PCR) PMID:17490614
- ugt5f1: (Adult, RT-PCR) PMID:24728488
- acp5b: (Larval:Days 7-13, RT-PCR) PMID:35863613; (Larval:Days 7-13, RT-PCR) PMID:24414856; 1 more
- rbp3: (Larval:Day 4, RT-PCR) PMID:17200656
- sirt6: (Larval:Day 4, RT-PCR) PMID:38184705; (Larval:Days 14-20, RT-PCR) PMID:38184705; 1 more
- tmem115: (Pharyngula:High-pec, RNA in situ); (Gastrula:90%-epiboly, RNA in situ); 32 more
- ubl3b: (Cleavage:16-cell, RNA in situ); (Cleavage:2-cell, RNA in situ); 32 more
- atp5mea: (Larval:Day 5, RT-PCR) PMID:42403019; (Larval:Day 5, RT-PCR) PMID:38508476
- c9: (Larval:Protruding-mouth, RT-PCR) PMID:29572872; (Larval:Protruding-mouth, RT-PCR) PMID:16631158
- trbc1: (Larval:Day 5, RNA-seq) PMID:37724048
- entpd2b: (Larval:Days 7-13, RT-PCR) PMID:22995533; (Adult, RT-PCR) PMID:26769247; 1 more
- or62a3: (Larval:Protruding-mouth, RT-PCR) PMID:26892307; (Adult, expression assay) PMID:26892307; 2 more
- im:7144813 (im:7144813): (Pharyngula:High-pec, RNA in situ); (Hatching:Long-pec, RNA in situ)
- gpr101 (G protein-coupled receptor 101): (Gastrula:90%-epiboly, RT-PCR) PMID:27282544; (Hatching:Long-pec, RT-PCR) PMID:27282544; 24 more
- rspo1: (Segmentation:20-25 somites, RT-PCR) PMID:28087636; (Pharyngula:Prim-5, RT-PCR) PMID:28087636; 1 more
- nsmaf (neutral sphingomyelinase (N-SMase) activation associated factor): (Blastula:30%-epiboly, RNA in situ); (Larval:Day 6, RT-PCR) PMID:22802420; 70 more
- stat1b: (Gastrula:Shield, RNA in situ) PMID:21914475; (Larval:Day 5, RT-PCR) PMID:36949945; 30 more
- cxcr1: (Segmentation:1-4 somites, RT-PCR) PMID:19941893; (Hatching:Long-pec, RT-PCR) PMID:19941893; 37 more
- hmg20b: (Pharyngula:Prim-25, RNA in situ); (Blastula:Dome, RNA in situ); 32 more
- sirt7: (Larval:Day 4, RT-PCR) PMID:38184705; (Larval:Days 14-20, RT-PCR) PMID:38184705; 1 more
- ift122 (intraflagellar transport 122 homolog (Chlamydomonas)): (Cleavage:4-cell, RT-PCR) PMID:27681595; (Cleavage:16-cell, RT-PCR) PMID:27681595; 4 more
- bnc2: (Larval:Days 14-20, northern) PMID:19956727; (Pharyngula:Prim-5, northern) PMID:19956727; 10 more
- mafba: (Segmentation:5-9 somites, RT-PCR) PMID:19797250
- psme2 (proteasome activator subunit 2): (Larval:Days 7-13, RT-PCR) PMID:29692779
- hnrnpa0b: (Cleavage:32-cell, RNA in situ); (Segmentation:5-9 somites, RNA in situ); 32 more
- myl2a: (Cleavage:64-cell, RNA in situ) PMID:29738878; (Gastrula:Bud, RNA in situ) PMID:29738878; 4 more
- cog3: (Pharyngula:High-pec, RNA in situ); (Blastula:512-cell, RNA in situ); 32 more
- gria1a: (Blastula:256-cell, RT-PCR) PMID:16887104; (Larval:Protruding-mouth, RT-PCR) PMID:16887104; 40 more
- aldh1a2: (Segmentation:20-25 somites, RT-PCR) PMID:25966166; (Pharyngula:High-pec, RT-PCR) PMID:25966166; 29 more
- gfi1b: (Cleavage:2-cell, RNA in situ) PMID:22960038; (Blastula:1k-cell, RNA in situ) PMID:22960038
- cds2: (Blastula:256-cell, RNA in situ); (Blastula:Oblong, RNA in situ); 32 more
- slc22a7a: (Larval:Protruding-mouth, RT-PCR) PMID:33725575
- gtpbp10: (Blastula:Sphere, RNA in situ); (Pharyngula:High-pec, RNA in situ); 32 more
- snrnp200: (Segmentation:5-9 somites, RNA in situ) PMID:26137319; (Segmentation:5-9 somites, RNA in situ) PMID:33553197; 9 more
- ubald1b: (Cleavage:2-cell, RNA in situ); (Blastula:Dome, RNA in situ); 33 more
- hist2h2l: (Segmentation:20-25 somites, RNA in situ); (Blastula:30%-epiboly, RNA in situ); 10 more
- ldhd: (Blastula:Dome, RT-PCR) PMID:17703193
- irf2bpl: (Larval:Day 5, RT-PCR) PMID:35044823
- vcp: (Blastula:Sphere, northern) PMID:22549779; (Gastrula:Bud, northern) PMID:22549779; 59 more
- cpsf3: (Gastrula:90%-epiboly, RNA in situ); (Blastula:30%-epiboly, RNA in situ); 32 more
- slc39a5 (solute carrier family 39 member 5): (Larval:Day 4, RT-PCR) PMID:30851936; (Pharyngula:Prim-5, RNA in situ) PMID:33081634; 1 more
- pcdh10a: (Pharyngula:Prim-5, RT-PCR) PMID:29604249; (Pharyngula:Prim-5, western) PMID:29604249
- ints3: (Larval:Protruding-mouth, RT-PCR) PMID:30622326
- flad1: (Hatching:Pec-fin, RNA in situ); (Gastrula:90%-epiboly, RNA in situ); 32 more
- nqo1: (Cleavage:32-cell, RNA in situ) PMID:32889095; (Larval:Protruding-mouth, RT-PCR) PMID:32889095; 16 more
- upf3a: (Gastrula:Shield, RNA in situ) PMID:19414594; (Cleavage:4-cell, RNA in situ) PMID:19414594; 5 more
- apobec2b: (Larval:Protruding-mouth, RNA in situ) PMID:20850014
- mapk14b: (Blastula:30%-epiboly, RT-PCR) PMID:16774848; (Blastula:Oblong, RT-PCR) PMID:16774848; 11 more
- card11: (Pharyngula:Prim-5, RT-PCR) PMID:19699229; (Larval:Protruding-mouth, RT-PCR) PMID:19699229; 8 more
- lto1 (LTO1 maturation factor of ABCE1): (Cleavage:16-cell, RNA in situ); (Blastula:High, RNA in situ); 32 more
- adamts15a: (Segmentation:14-19 somites, RT-PCR) PMID:25879701; (Segmentation:20-25 somites, RT-PCR) PMID:25879701; 37 more
- ccr11.2: (Blastula:512-cell, RT-PCR) PMID:19022503; (Segmentation:26+ somites, RT-PCR) PMID:19022503; 41 more
- znf277: (Gastrula:Shield, RNA in situ); (Blastula:Oblong, RNA in situ); 32 more
- wnk1a (WNK lysine deficient protein kinase 1a): (Hatching:Long-pec, RNA in situ); (Pharyngula:Prim-5, RT-PCR) PMID:36292952; 47 more
- pde6a: (Larval:Days 7-13, RT-PCR) PMID:28378834; (Larval:Protruding-mouth, RT-PCR) PMID:40429749; 2 more
- nf2a: (Pharyngula:Prim-25, RT-PCR) PMID:29859190
- col1a1b (collagen, type I, alpha 1b): (Cleavage:16-cell, RT-PCR) PMID:26876635; (Gastrula:Germ-ring, RT-PCR) PMID:26876635; 73 more
- mapkap1: (Pharyngula:Prim-5, RNA in situ) PMID:25710382; (Gastrula:Shield, RNA in situ) PMID:25710382; 3 more
- tomt: (Larval:Day 5, RT-PCR) PMID:28534737
- gnav1: (Larval:Protruding-mouth, RT-PCR) PMID:38727814; (Segmentation:5-9 somites, RT-PCR) PMID:38727814; 6 more
- col5a3a (collagen, type V, alpha 3a): (Blastula:Dome, RT-PCR) PMID:20647059; (Blastula:128-cell, expression assay) PMID:26256560; 63 more
- shmt2: (Hatching:Long-pec, expression assay) PMID:29213239
- copb1: (Segmentation:14-19 somites, RNA in situ); (Segmentation:20-25 somites, RNA in situ); 6 more
- mapk6: (Blastula:30%-epiboly, RT-PCR) PMID:16774848; (Juvenile:Days 30-44, RT-PCR) PMID:16774848; 44 more
- smtla (somatolactin alpha): (Larval:Day 4, RT-PCR) PMID:22245570
- mt-ti: (Pharyngula:Prim-5, expression assay) PMID:29486245
- ttll7: (Segmentation:26+ somites, RT-PCR) PMID:25139857
- coq9: (Segmentation:1-4 somites, RNA in situ) PMID:31094706; (Segmentation:5-9 somites, RNA in situ) PMID:31094706
- kdm6a: (Pharyngula:Prim-15, RT-PCR) PMID:28372944
- c3b.2: (Larval:Protruding-mouth, RT-PCR) PMID:32973200
- hsc70 (heat shock cognate 70): (Pharyngula:Prim-5, RNA-seq) PMID:39760245; (Adult, RT-PCR) PMID:21298478
- rnf7: (Pharyngula:Prim-5, RNA in situ); (Blastula:256-cell, RNA in situ); 32 more
- sqstm1: (Segmentation:14-19 somites, RT-PCR) PMID:25410659; (Pharyngula:Prim-15, RT-PCR) PMID:25410659; 24 more
- tmprss4a: (Blastula:30%-epiboly, RT-PCR) PMID:21657981; (Larval:Day 5, RT-PCR) PMID:21657981; 5 more
